MP_IMPAIRED_NEUTROPHIL_CHEMOTAXIS
Mus musculus, MSigDB 2026.2.Mm, Mammalian Phenotype Ontology

defect in the movement of neutrophils guided by a specific chemical concentration gradient

Exact source: MP:0008720

Members (41):
- Alox5 (arachidonate 5-lipoxygenase)
- Capg (capping actin protein, gelsolin like)
- Cd47 (CD47 antigen (Rh-related antigen, integrin-associated signal transducer))
- Cd69 (CD69 antigen)
- Csf3r (colony stimulating factor 3 receptor)
- Cxcr2 (C-X-C motif chemokine receptor 2)
- Dock2 (dedicator of cyto-kinesis 2)
- Ffar2 (free fatty acid receptor 2)
- Flot1 (flotillin 1)
- Fpr1 (formyl peptide receptor 1)
- Fpr2 (formyl peptide receptor 2)
- Git2 (GIT ArfGAP 2)
- Gsn (gelsolin)
- Il18 (interleukin 18)
- Il1r1 (interleukin 1 receptor, type I)
- Lsp1 (lymphocyte specific 1)
- Ltb4r1 (leukotriene B4 receptor 1)
- Mcoln2 (mucolipin 2)
- Mdk (midkine)
- Mpp1 (membrane protein, palmitoylated)
- Myo1f (myosin IF)
- Nckap1l (NCK associated protein 1 like)
- Nlrp12 (NLR family, pyrin domain containing 12)
- Npr1 (natriuretic peptide receptor 1)
- Pde4b (phosphodiesterase 4B, cAMP specific)
- Pde4d (phosphodiesterase 4D, cAMP specific)
- Pik3cg (phosphatidylinositol-4,5-bisphosphate 3-kinase catalytic subunit gamma)
- Pik3r5 (phosphoinositide-3-kinase regulatory subunit 5)
- Pla2g10 (phospholipase A2, group X)
- Prex1 (phosphatidylinositol-3,4,5-trisphosphate-dependent Rac exchange factor 1)
- Rac2 (Rac family small GTPase 2)
- Rasgrp4 (RAS guanyl releasing protein 4)
- Selenok (selenoprotein K)
- Selplg (selectin, platelet (p-selectin) ligand)
- Serpinb1a (serine (or cysteine) peptidase inhibitor, clade B, member 1a)
- Slc37a4 (solute carrier family 37 (glucose-6-phosphate transporter), member 4)
- Smad3 (SMAD family member 3)
- Stat6 (signal transducer and activator of transcription 6)
- Tlr4 (toll-like receptor 4)
- Tpsb2 (tryptase beta 2)
- Wdr1 (WD repeat domain 1)
